Gene set: ST20-AS1
Species: Homo sapiens
Database: Enrichr library lncHUB lncRNA Co-Expression
Set type: genes whose expression correlates most with the named gene across public RNA-seq samples
Resource: https://amp.pharm.mssm.edu/lnchub/

Genes (100):
ADCK1, ALKBH7, ALX1, AMDHD2, AP5S1, ARMC6, C10orf90, C15orf61, CA14, CABLES1, CAPN3, CDPF1, CEMP1, CHCHD6, CLCN7, CLN6, CUTA, CYP27A1, DDT, DDTL, DNAJC30, DPP7, ELP6, EXTL1, FAHD2A,
FAM174C, FMC1, FN3K, FZD9, GAPDHS, GCAT, GLMP, GMPR, GPANK1, GPR143, GSTZ1, GYPC, HACL2, HDDC3, HEXA, IL17RC, IMP3, LRRN4CL, LYSET, MAD1L1, MAP2K5, MAP3K11, MBLAC1, MCOLN1, MIP,
MITF, MLANA, MPND, MRPL41, MRPL44, MRPS11, MTFMT, MTHFS, NAGLU, NFKBIL1, PARVB, PAX3, PICK1, PIGH, PLD6, PMEL, PPCDC, PPP6R2, PPT2, PSEN2, RENBP, RPUSD2, SLC24A5, SLC45A2, SLC66A2,
SLC6A17, SLX9, SMPD1, SND1, SNX8, SOX10, ST20, ST20-MTHFS, ST3GAL4, SWSAP1, TAF6L, TBC1D16, TBC1D7, TFPT, TIGD6, TNFRSF14, TSPAN10, TXNRD2, UBL7, UFSP1, UNC45A, VAT1, VPS18, VPS33B, WDR81
